Myod1 (myogenic differentiation 1) (part 3 of 4)
Mus musculus, TFLink, small- and large-scale evidence

Targets, continued:
Nckap5, Zdhhc8, Oscp1, Slc25a4, Sp3, Gm6899, Lefty2, Clca3a1, Zfp703, Ralb, Vps35, Tmem38b, Sgo2, Marchf2, Itprip, Dnah7b, Zdhhc22, Fdxacb1, Eif4a3, Mlxipl, Gm10032, Spag16, Spcs3, Dgkh, Ptpn1,
Fam3a, Tra2b, Zfp672, Ebag9, Rhog, Fbxl6, Zfp119b, Matn2, Mydgf, Cbfa2t3, Fgf16, Snx21, Lrrcc1, Col2a1, Ndufb4, Arl3, Ten1, Nmbr, Rnf111, P3h2, Sin3a, Kpnb1, Maco1, Sprr2k, Pcnt,
Tnfrsf13b, Flt3l, Gria1, Rwdd2b, Elovl2, Slc11a2, Slc35a5, Serinc1, A730071L15Rik, Nek8, Afap1, Gm26938, Tuft1, Wdtc1, Gpr165, Grm8, Foxr2, Sesn3, Gjd2, Rpl3l, Mad1l1, Hipk4, Wdr5, Pold3, Wdr36,
Inpp5k, Prdm13, Ddhd1, Fkbp14, Zfp820, Orc5, Cntn6, Barhl2, Ddt, Akt1s1, Bach1, Tmcc3, Rpap2, Mrpl20, Rabac1, Anxa6, Mgat1, Zgrf1, Taf5l, Rnps1, Cap2, Adamts7, Dennd4b, Tut7, Sgf29,
Shisa4, Fam135a, Cep170b, Yars1, Lgals9, Klhl12, Nt5m, Cptp, Dcph1, Hectd1, Fbxl5, Ranbp3l, Kifc2, Rnf224, Sel1l3, Cyfip1, Galns, Mrps22, Ncoa4, Mrps26, Ckb, Lamtor1, Krtap22-2, Xylt2, Map3k20,
Pno1, Mtch1, Cops6, Eif2ak2, Myh3, Atp6v1e1, Phf1, Leprot, Cfdp1, Tenm3, Cdc34, Lysmd3, 4930558K02Rik, Macrod1, Mia3, Fam110a, Tmsb4x, Pwp2, Cdc42bpa, Zfp790, Ccnd1, Txn2, Oasl1, Ccna2, Emc1,
Brsk1, Jam2, Heca, Tulp1, Tmem127, Pik3r4, Kank2, Rnase4, Pptc7, Arhgef7, Pecr, Eif6, Xrn2, Espnl, Cilk1, Ccrl2, Ube2d1, Braf, Tlr4, Fyco1, Snrk, Trappc6b, Itgb8, Ccdc30, Rab30,
Ncbp1, Rnf169, Gstm1, Cyp11a1, Fam221a, Xpo5, Vps54, Trpc1, Ribc1, Abcf2, Tatdn1, Fbxo5, St14, Akap13, Ermp1, Tcp11l1, Mfap1b, Tex35, Msrb2, Isoc2b, Cdk7, Otud7a, Mapk12, Esco2, Asb16,
Dtd2, Fbxo27, Notch3, Uba1, Zranb1, Rab3c, Lamb1, Wnt1, Megf6, Asns, Pola1, Ppp6r3, Rpl36, Pgm2l1, Dhx15, Fam171b, C1qtnf5, Orc2, Tmem40, Rap1gds1, Gpr158, Ucp3, Zfp2, Mrps9, Pla2r1,
Slc35e1, Neurl2, Lrguk, Nphp1, 9130230L23Rik, Slc4a3, Or8b38, Arpc3, Tnfrsf11b, Pdia3, Adcy7, Pim3, Abca12, Kdm4b, Rras2, Mix23, Fbxo38, Taf5, Sptssa, Popdc2, Casp8, Parn, Retreg1, Znrf1, Arl15,
Sbno1, Msantd1, Rnf167, Mfhas1, Riiad1, Plk3, Adam33, Rec8, Il6, Atg4c, Glt8d1, Cdcp2, Tmem132b, Riox1, Cryzl1, Hypk, N4bp2l1, Myog, Sbds, Tns3, Lrrc59, Slco2b1, Uqcrc2, Cox7a2, Mmp23,
Sin3b, Podxl2, Kif5b, Nop14, Zfp994, Gas2l3, Iws1, Zfp62, Hdhd2, Mkrn2, Creld1, Xrcc4, Sgca, Rbm34, Sncb, Asxl1, Arfgap1, Dnmt3l, Slc46a3, Ank, Gal3st2, Dctn3, Zfp655, Zfp26, Clec16a,
Spock1, Smim26, Catsper1, Smad3, Tcf7l2, Dnah9, Dicer1, Cpa2, Sox30, Fgd3, Gabbr1, Marchf10, Myef2, Extl3, 5730596B20Rik, Apmap, Foxb2, Opalin, Zfp831, Bbc3, Trim59, 4930519G04Rik, Foxj1, Nup37, Cdk11b,
Cand1, Tcaim, R3hdml, Rbm20, Vps13a, Sytl2, Hdac7, Bnip3l, Rabl3, Klhl1, Gtf2e1, Ets2, H2az2, Slc25a40, Dnajc4, Serpini1, Cimap1c, Zfp287, Ccdc8, Hagh, Mfap1a, Utp23, Sugt1, Itgb3bp, Casp16,
Eef1d, Ctf1, Pilrb1, Donson, Tbrg1, Ap3s1, Dguok, Sbf1, Mapk1ip1l, Ccar1, Slc61a1, Cryl1, R3hcc1, Lactb2, Pdzd4, Cdc25a, Vgll3, Bcat2, Arl6ip4, Gpr149, Eif1b, Cwc27, Nfib, Ddi2, Efna5,
Txndc9, Dus4l, Mslnl, Ubl3, Apcdd1, Tmc8, Snrnp27, Sir2l1, Actr8, Khk, Asb5, Nemp2, Ap2a2, Unkl, Zfp1, Ppp2r1b, Sf3a1, Rbx1, Tapt1, Fbxw2, Ark2n, Bend5, Mdm2, Ecpas, Glmp,
Uxs1, Pkmyt1, Gja5, Cilp, Gstm4, Phkb, Dmrta2, Rps16, Dennd6b, Tamm41, Treml2, Rec114, Zbtb42, Smim5, Ppp1r15b, Lrrc45, Pmel, Cys1, Phtf2, Vps45, Med28, Myg1, Nxf1, Sanbr, Bard1,
Ippk, Tsen54, Polk, Ticam1, Sgta, Vash2, H1f4, Gcdh, Epg5, Zmynd19, Glra1, Rnaset2a, Ankrd24, Irf3, Ndufb3, 1700056E22Rik, H2-T10, Pex3, Mus81, Tmem25, Prr15l, Gtpbp6, Cdk8, Cdca4, Nedd8,
Dbr1, Dnase2a, Bcar3, Rnd3, Sema5b, Mamstr, Ctsh, Naa15, Ca13, Rmi1, Tcp11, Necab1, Lgr4, Cnpy2, Sucla2, Rdh13, Trafd1, Hpcal1, Ppip5k1, Apoc2, Fam193a, Cadm1, Ldlrad4, Adam32, Pus7,
Serpina3i, Tmem229a, Gjd4, Dlst, Btf3l4, Zdhhc14, Sec24c, Mutyh, Lyrm1, Sf3b3, Mospd3, Myo7a, Krtap12-21, Cdc37l1, Nap1l2, Gm11444, Mis12, Cacna2d3, Ythdf2, Gstm7, Sowahb, Limk2, Ltbp2, Ube2t, Hpse,
2900092C05Rik, Gpatch1, Frk, Erc2, Ddx24, Rps6kb1, Sox14, Klhl42, Ttk, Ptpn21, Heatr5b, Strn3, Prrg1, Or6b3, Srrm2, Dok3, Slc10a5, Mief1, Cilp2, Cntrob, Fkbp2, Pdcd2, Tmem214, Arl16, Gng14,
Traf1, Zc3h12c, Polr1a, Ap2m1, Mybl2, Vps37d, Fzd10, Klhl23, Rab11fip2, Ndufb7, Gm43552, Abcg3, Ing5, Iffo2, Polr3d, Uxt, Mid2, Mapre2, Gfod1, Hsd17b12, Lamtor3, AU041133, Acadvl, H2-T3, Yipf4,
Dctn4, Rbm6, Mcm3, Zfp316, Hspb1, Kdm2b, Chmp1a, Cdc42se2, Exosc8, Otp, Lpp, Rasal2, Hdx, Usp1, Spmip10, Gadd45a, Eva1b, Mctp2, Cdkn2d, Timp4, Abcb8, Ykt6, Map6, Tmed7, Zmym2,
Akr1c19, Zfp106, Ssbp3, Pradc1, Anapc7, Syt6, Crbn, Hexa, Cmtm7, Ammecr1, A530084C06Rik, Srsf9, Gclc, Aspa, Tbc1d15, Mrpl14, Crtc1, Mfn1, Pla2g6, Hid1, Nup58, Pik3r1, Rtcb, Hemk1, Polr2f,
P2rx7, Eif2b1, Cby1, Aig1, Gm26897, Cd55, Angptl2, Zfp932, Jpt1, Sema6a, Nr3c2, Pcdh18, Dusp4, Rab11fip4, Gmfg, Brf1, Mapk1ip1, Cln5, Zfyve16, Mob1a, Tmem50a, Accsl, Sema6b, Ncan, Phgdh,
Gdnf, Ca5b, Rbbp6, Cldn1, Itprid2, Rab35, Mettl21a, Ppie, Dnah1, Tbcd, Zfp207, Psrc1, Tmem196, Actr3, Bop1, Cebpzos, Syt7, Kmt2d, Tpcn2, Thumpd2, Tmem200b, Rhox10, Tcf3, Sat1, Slc25a20,
Ninj1, Ptdss2, Hsd17b6, Wdr35, Pcif1, Wdr45b, Tada2a, Tfb2m, Gdf1, Arf6, Mrgprh, Cd80, Hoxb7, Fmr1, Casc3, Tmem51, Ero1b, Narf, Daxx, Tprn, Cpne8, Edil3, Btnl10, Hif3a, Sgpp2,
Kifc5b, Traf3ip2, Ccdc141, Septin5, Slain1, Surf4, Pde5a, Cars2, H2-Q4, Trappc6a, Mtor, Dgkz, Apoc3, Nudt5, Ccdc91, Brd8, Dusp18, Vmac, Cimip4, Gata4, Sec62, Aurkb, Gba1, Fkbp4, Brca1,
Commd4, Smarcc2, Smok2a, Pde1c, Fhod3, Ube2f, Bhlhe40, Krtap15-1, Pigl, Trbv14, Pomt2, Vps25, Krtap12-20, Ywhag, Sack1a, Tap1, Nopchap1, Socs2, Sec23ip, Cox20, Itpa, Mro, Recql5, Mbd6, E2f8,
Lmna, Fbxo4, Prph, Pald1, Syne1, Mrps25, Top1mt, Fbxw11, Wdr18, Shank3, Zfp738, Rnf20, Srpk1, Keap1, Slc35g1, Gmip, Ldb2, Kctd15, Itpr2, Cacna1h, Mrgprf, Alg1, Mapk9, Kin, R3hdm1,
Matn3, Saa3, Or2b11, Mob2, Eif3k, Spr, Iqank1, Cuta, Grb10, Mon1a, Upp2, Tnfaip8, Smc5, Morf4l2, Fbxo8, Ncapg2, Atp6v0d1, Pacsin1, Ganab, Zfp386, Kcnh3, Tmbim1, Ppcdc, Tnfrsf1a, Skp2,
Trp53inp2, Bmpr1b, Spsb4, Ube2d3, Rsrc1, Ddx19a, Trim28, Med29, Ski, Wdr45, Brms1, Slc9a1, Ranbp1, Mcf2l, Sema4a, Fxyd6, Glipr1l1, Gkap1, Adam15, Sephs2, Tomm5, Defb42, A730061H03Rik, Cog8, Tlcd3a,
Fam13b, Ighmbp2, Usp54, Ttc39a, Pag1, Ahsa1, Lbh, Septin3, Creb3l4, Zcwpw1, Spp1, Xpnpep3, Il1rn, Xpo4, Gcnt2, Cct8, Lad1, Metrn, Minpp1, Cd200l1, Etv5, Atn1, Parp2, Tuba1b, Luc7l3,
Gm12258, Emp1, Acod1, Rsph3a, Pla2g2e, Washc2, Prep, Mrpl42, Zfp346, Wwox, Tasp1, Rpl19, Atg101, Zmpste24, Dlc1, Cacnb3, Frem3, Tes, Lsg1, Rab24, Zfp148, Lgals1, Zfp318, Lynx1, Fabp3,
Ndc1, Srxn1, Slc2a13, Bysl, Rsph10b, Fgf15, Aasdh, Rpl21, Upk1a, Eif2b4, Il10rb, Gad2, Pphln1, Nup153, Hcn1, Dgkg, Churc1, Shc4, Eif4e3, Krtap10-23, Slc71a2, Tor2a, Erbin, Lpl, Erap1,
Dtwd1, Hoxc13, Ppp3r1, Bbs7, Aldh6a1, Or10ak9, Atp6v0a2, Carm1, Bambi, Rnf5, Phf19, Nfkbiz, Ppwd1, Ccdc63, Vash1, Ppfia3, Luc7l, Zfp37, Calhm1, Spmip8, Gmnn, Zap70, Lmnb1, Eef1a1, Chrna1,
Kbtbd3, Ssh2, Cic, Hps5, Myl4, Ciao1, Proc, Doc2b, Cxcl14, Tceal9, Ciz1, Pithd1, Necap2, Mpz, Smg7, Csdc2, Tnnt2, Magi3, Rsl1d1, Gpr88, Ncmap, Chaf1b, Mrps5, Cnbp, Atp8b5,
Akt2, Podnl1, Rab7b, Derl1, Brd9, Nol4l, Spg11, Zkscan1, Tcf12, Nolc1, Cenpe, Atf7ip2, Foxs1, Spata17, Zdhhc16, Mlx, Bin1, Nck1, Taf7, Pld4, Fdx2, Rhobtb2, Gm8439, Cnst, Pex16,
Zfp113, Glt28d2, Rbm33, Arrdc3, Gatd1, Alcam, Mybbp1a, Ido1, Sap30, Nup54, Zyg11b, Rnf10, Focad, Tubb4b, Mettl27, Exosc3, Mapk7, Rexo2, Nras, Comtd1, Tmem178b, Pisd, Bcas2, Hepacam2, Ccni,
Nkx1-1, Frmd4a, Endou, Npsr1, Ano8, Slc35a2, Usp34, Bcam, Mybpc1, Herc2, Slc35a4, Ehd3, Nxph4, Cited2, Mtnap1, Aldh9a1, Tenm2, Arrdc5, Haus5, Cntnap3, Coq2, Map2, Pgpep1l, Gng11, Alyref,
Edc3, Grpr, Zfp458, Rgr, Fbxo11, Ssbp2, Rnaseh2a, Adar, Aimp1, Samd1, Pja1, Fbxo45, Canx, Mtcp1, Guk1, Dock1, Cnot11, Adh7, Ina, Myoz2, Pdxdc1, Polr3k, Ttc4, Endog, Tomm40l,
Mff, Foxi3, Ntpcr, Mettl15, Cd72, E2f6, Rapgefl1, Trpm7, Robo2, Stat5a, Unc80, Gstm6, Nrap, Nfic, Zfp326, Lingo3, AY074887, Or51f1d, G3bp2, Foxh1, Bbs4, Uba6, Adk, Psma2, C130050O18Rik,
Gle1, Ampd2, Cyp39a1, Atg13, Zmat5, Micos13, Zfp560, Bbs9, Top3a, Pfn4, Ndufs3, Mgrn1, Atrnl1, Wapl, Nefm, Or7e174, Pbp2, Lrp5, Mcm3ap, Trmt11, Sstr2, Tgif1, Lgals3bp, Ovol2, Pycr1,
Cenpm, Rbms1, 1810024B03Rik, Ogfod3, Ccdc66, Ttc33, E2f4, Snip1, D330020A13Rik, Rab3d, Il1rl2, Tuba4a, Rab1b, Mt2, Mrtfa, Dixdc1, Aadat, Arl5c, Ksr1, Bicdl1, Mtres1, Zfp612, Cops4, Rnpc3, Uros,
Thsd1, Rpl38, Ntf5, Slc43a2, Hnf4a, Zswim1, Arl4a, Acap3, Tat, Camsap1, Dbil5, Cenpo, Rps6kb2, Dbn1, Gm26620, Snrpd1, Tpst2, Wwp2, Ecscr, Slc2a9, Tbx6, 1810010H24Rik, Shc1, Saraf, Fam114a2,
Mrpl41, Psg26, A330017A19Rik, Heatr1, Chfr, Pom121, Fbln2, Ccdc93, Slc18b1, Serpinb6c, Slc27a1, Bscl2, Maged1, Bcat1, Helz, Pold1, Trpt1, Zkscan8, Zc3h12d, Btn1a1, Abcc4, Bphl, Dnajc28, Strn4, Rtl8b,
Rtf2, Ltv1, Sspo, Fstl3, Riok3, Axl, Metap1, Apba3, Lin37, Evc, Nol8, Rwdd1, 1700064H15Rik, Dnajb6, Fbxo46, Hnrnpul2, Rps18, Atad1, Rpa1, Disp1, Ddx56, Popdc1, Bmerb1, Lrch3, Thap2,
Map4k4, Dis3l2, Vcpkmt, Tulp4, Bnip1, Smg8, Suox, Ipo13, Tafa2, Art3, Tmem60, Zfhx4, Pdcd11, Kdm4a, Fos, Mgat4b, Mrps21, Zfp592, Hax1, Prkd1, Sarnp, Immp1l, Cep164, Slc9d1, Cdh24,
Alk, Cdnf, Ddx51, Sim2, Mst1, Smarcd1, Ddah2, Haus7, Dhps, Gm6658, Nudt13, Gnpda1, Gstt3, Ccdc112, Islr, Scgb1c1, Rad52, 3425401B19Rik, Qtrt1, Tff2, Scrn1, Pde7a, Gpr139, Trnau1ap, Col9a3,
Higd1a, Os9, Slc7a11, Ntmt1, Gch1, Cyb5r3, Nfix, Plek, Ap3b2, Ncf2, Rpusd2, Tg, Cryba2, C130073F10Rik, Slc24a3, Dpcd, Srrm1, Prph2, Pank2, Hoxc8, Nabp2, Rasgrf2, Diaph2, Fez1, Nrde2,
Gm10160, Relch, Zfyve9, Fam221b, Med16, Vsig10, Spata24, Fam81a, Sdf2l1, Smyd4, Ccdc6, Polr1f, Nhlrc1, Mogat1, Fubp1, Tmem220, Tfip11, Rab18, Ajm1, Alkbh3, Ctr9, Ehd1, Fat1, Synj1, Hyls1,
Kpna3, Tubb2b, Disp3, Zfp595, Disc1, Cables2, Kcnab1, Dnai3, Zfp593os, Stx11, Smc6, Wfdc9, Gnaq, Try5, Usp49, Prx, Tal2, Irf2bp1, Gm10964, Sergef, Btrc, Dmxl1, Gpr183, Cdk2, Rac3,
Gm9949, Aprt, Pik3r2, Tmed8, Cfap126, Adcy9, Tnnt3, Krtap29-1, Syt8, Trim67, Tlcd4, Cdk5r1, Llgl1, Abhd17a, Tmem216, Arl4d, Rab5b, Mcu, L3hypdh, Klhl25, Ifi30, Mipol1, Gabarapl1, Ptchd4, Cd37,
Serhl, Nat8f1, Abhd5, Lrrc3c, Atg4d, Prkci, Cep57l1, Myh9, Prkce, Crtap, Sectm1b, Dnai7, Cbx5, Fam169a, 2010109A12Rik, Itga1, Abra, Gm9821, Prrc2c, Arhgap12, A930004D18Rik, B4galnt3, Ubn2, Ndel1, Zp1,
Cdk6, Mcfd2, Parva, Pwwp2b, Tmem141, Spata4, Tmem203, Brk1, Plce1, Dlgap4, Hacd3, Nipa2, Ndufa2, Uqcc4, Rps7, Atp13a2, Mims2, Cmc2, Ptpdc1, Rrp1, Bub1b, Stard13, Twf2, Zfp51, Slc39a14,
Slc39a13, Smagp, Eya4, Esyt1, Greb1, Iqcc, Numbl, Crygn, Chodl, Bag3, Zfp959, Synpo2l, Sft2d2, Cks2, Krtap4-25, Fam161a, Akip1, Antkmt, Lysmd4, Cdh15, Cebpz, Kat2b, Pofut1, Myo15b, Dyrk4,
Mms19, Arpp19, Ccnh, Ogfod2, Kptn, Spns1, Vstm2b, Kbtbd11, Fam234b, Klra2, Tlcd5, Kbtbd12, Slc2a4, Ptges3, Dll1, Gnao1, Aars2, Kcnd3, Lman1l, Nacc2, Cpt1b, Gas2, Sugp2, Rpgr, Stn1,
Aacs, Tle3, Rit1, Tomm20l, Ddx1, Flnc, Dnai2, Zfp512, Pdxp, Rdm1, Fbln5, Fzd7, Gm867, Fermt1, Extl1, Flrt3, Hspa2, Golm1, Dhrs11, Pir, Tmem130, Hmg20b, Plekhh2, Uba5, Gm9925,
Bicd1, Ell, Gpx8, Chrm3, Psmb9, Wdr82, Vcpip1, Asap1, Usp40, Dhx34, Apbb3, Iqsec2, Cdk4, Nol9, Aida, Sertad1, Daam1, Mcub, Spry2, Gfra1, Rbms3, Cnnm3, Hvcn1, Pfkl, Cep76,
Ackr3, Gtf3c5, Tmem238l, Efl1, Caap1, Irgq, Cyp4v3, Sowaha, Mterf3, Galnt13, Srebf2, Cdc42ep4, Taco1, Tbc1d2, Kazn, Slc25a30, Zfp947, Ptpn23, Mapk3, Chi3l1, Fetub, Mroh4, Zfp467, Arrdc2, Pnpla3,
Slc67a2, Rpl9, Vasp, Fzd6, Cage1, Psma6, Erg28, Aqp5, Gxylt2, Dctn1, Ptpn18, Smyd3, Xaf1, Coxfa4, Tmem132c, Klhdc1, Armh3, Adgrb2, Perm1, Tamalin, Igdcc4, Wee1, Qrfpr, Ankrd6, Pyroxd1,
Rcsd1, D17H6S53E, Gpn3, Tbc1d31, Nf1, Gm28051, Csnk1g1, Hrct1, Eif4g3, 1700010I14Rik, Shf, Pycr2, Nuggc, Pianp, Grep1, Rnf4, Pitx3, P3h1, Paqr4, Phyhipl, Babam1, Ddx39a, Slc3a2, Svep1, Glcci1,
Smim35, Ltbr, Dmp1, Myocd, P2rx4, Chrm5, Wnk1, Grhl3, Pde4b, Adam8, Gpt2, Selenot, Gatad1, Slc68a1, Cnksr2, Map3k7cl, Socs6, Rabgap1l, Man1a2, Sqor, Zwint, Usp37, Taf9, Mycbp, Ube2n,
Doc2a, Mmachc, Crebl2, Pnpt1, Fibin, Ptrh2, Lclat1, 2810408A11Rik, Prr14l, Ndufa3, Ramac, Trub2, Taf13, Psca, Rbm42, Mtf2, Fam168a, Mtr, Kbtbd8, Ephb1, Pttg1, Sox12, Iqcg, Evi5, Sh3bp5,
Calcoco1, Sec24a, Ndufv1, Mical1, Zc3h3, Sufu, Myh7, Lgals7, Stx6, Amacr, Maml3, Bud31, Gm10722, Lgals3, Miga1, Pum3, Ndufs7, Dusp16, Liat1, D2hgdh, Rpf1, Rfc4, Klhl10, Ddn, Purg,
Acot2, Celf6, Tsr3, Gopc, Xdh, Dync2i1, Pole4, Dusp8, Ebp, Gm17324, Casz1, Uba2, Rgs7, Rcc1, Ppfibp1, Stag3, Trim2, Hspd1, Pik3r5, Cuzd1, Trim63, Isca2, Mlec, Eif5b, Mcts2,
Dsn1, Rnd2, Cdc42ep3, Inka1, Mpst, Zbtb33, Lypd4, Aox3, Or5j3, Trp53, Camk1d, Sppl3, Cd46, Pram1, Herpud2, Cox4i2, Trmt2b, Atp6v1h, Eny2, Gtf2ird2, Epdr1, Wipf2, Ncoa1, Mtif3, Tomm22,
Snai1, Mdh2, Sema3c, Acsl4, Mylk2, Tbc1d12, Rpe, Rusc1, Perp, Adamtsl1, Bclaf1, Slc25a16, Nop2, 5730522E02Rik, Mroh3, Rbm45, Igsf3, Uso1, Trp53i11, Uchl1, Trmt112, Clcn3, Slc25a53, 6820408C15Rik, Eed,
Tbx21, Mink1, Jun, Atxn7l1, Slc44a2, Prmt2, Vsir, Khdrbs3, Dennd4c, Duxbl1, Rfx2, Fndc8, Stard3nl, Nsg2, Ddx11, Psme3, Rps15a, Wdpcp, Mideas, Hdc, Sugct, Ppm1j, Vdac2, Kat6b, Abcc12,
Pipox, Atg10, Ninl, Pla2g4b, Hspb8, Fads2, Sowahc, Clstn1, Ctnnal1, Ipo8, Pinx1, Tmem183a, Tmem106b, Cep250, Dscc1, Tnp2, Sh3tc1, Slc37a1, Slc11a1, Zfp120, Vax2, Bdh2, Golm2, Zkscan14, Zbtb37,
Omd, Mapkapk2, Cog2, Mbip, Traj19, Adprhl1, Pofut2, Zswim6, Nf2, Loxhd1, Sox13, Ano5, Ppp1r14d, Med30, Cacna1s, Rab11b, Gen1, Fdft1, Has1, Taok3, Amot, Nfe2l3, Rfx6, Aldh1b1, Itsn1,
Selenoi, Hebp1, Lss, Wnt5b, Slc17a4, Zbtb24, Rnls, Rab7, Vkorc1l1, Abhd13, Tmem259, Sez6l2, Celf1, F2rl1, Krr1, Zrsr2, Pth2r, Stard7, Xbp1, Dsp, Abca4, Fmnl1, Rpl39l, Nr2e3, Zfp982,
Rad51d, Syap1, Zkscan6, Rasl11b, Zscan26, Arhgef26, Alg2, Zc3h12b, Dtl, Serp1, Zfp516, Prtn3, Prkag3, Jak1, Thrap3, Pla2g5, Pitpnc1, B230217C12Rik, Erich2, Prr29, Smim33, Ribc2, Nisch, Chmp4b, Asl,
Atl1, Arap3, Vav1, Septin7, Kctd20, Kctd18, Tsga10ip, Spred3, Hivep3, Cacna2d1, Tmem14c, Msrb3, Uba7, Samd14, Qtgal, Card9, BC025920, Zmym6, Rilp, Clcn7, Pcolce, Gnpnat1, Igsf11, Ang, Acsl1,
Dpm1, Rrp36, Pank4, Dnajc18, Epb41l4a, Spcs1, Nfkb1, Aptx, Kif6, Cc2d1b, Tcta, Tbc1d13, Esrra, Ddit4l, Npl, Oit3, Coq4, Pfkfb2, Ptdss1, Cfap119, Fasn, Slc9a8, Ppt1, Plp2, Ddit4,
Cdc50a, Dok4, Rab11a, Vav3, Lrriq1, Mbnl1, Naa30, Dtx1, Prox1, Igfbp3, Id4, Shank2, Acer2, Zbtb43, Baalc, Eml2, Tmeff2, Ca2, Ctdp1, Dglucy, Lrrc42, Szrd1, Epb42, Tsn, Pias3,
Osbpl8, Cartpt, Cdin1, Garem2, Anapc4, Krt80, Tnfsfm13, Rcn3, Wnt10a, Rassf5, Card11, Zfp385c, Esrp2, Golga5, Cryab, Usp24, Zdhhc6, Dhx9, Sla, Ankmy2, Grb14, Fip1l1, Plscr3, Oas1c, Trip12,
Aste1, Zfp292, Ech1, Ctrb1, Fkbp3, Ttll11, Ppp5c, Ino80b, Pkd1l1, Clic1, Zfp39, Chchd3, E130208F15Rik, Stard3, Chgb, Chid1, Chd5, Ddx49, Trib3, Zfp68, Vps16, Spats1, Pfkfb4, Champ1, Atxn10,
Tbl1x, Dennd11, Mgst1, Zfp523, Lrrc75a, Rnf38, Slc12a7, Pdk4, Cd3g, Tnfrsf23, Golim4, Pitpnb, Macrod2, Atp10d, Zfp449, Zcchc10, Pigg, Gk2, Cep83, Cdh13, Sbk1, Wasf2, Fanci, Phc2, Ccdc136,
Arl6ip1, Tbc1d4, Hmg20a, Spast, Ing1, Hoxa11, Ahcy, Napg, Prss12, Synj2bp, Cbr3, Mospd2, Myo10, Snrnp40, Rapsn, Castor1, Rock1, Hmgcl, Nfkbid, Ccdc28a, Cd63, Lmnb2, Zfp580, Rabgef1, Gipc3,
Selenom, Phf2, Gpcpd1, Nudt1, Upk3a, Gid8, Lrch4, Tubb5, Nckap5l, Gm10283, Map2k3, Krabd3, Hipk2, Nova1, Wbp1, Zc2hc1b, Alox5ap, Ppil2, Tacc1, Fam163b, Kcng2, Slc25a43, Prmt5, Slirp, Cacna1g,
Tnks2, Six6, Dbpht2, Slc25a11, Med31, Naa12, Ccdc61, Nudt4, F2r, Sesn1, Fkbp8, Il17rd, Prelid2, Lfng, Vac14, Trbv12-1, Nit2, Ube4b, Dyrk3, Rfng, Srsf10, Nxnl1, Rasgef1b, Zbtb45, Rtel1,
Xxylt1, Spaca7b, Mbtps1, Sema4c, Cdhr1, Nuf2, Tssk6, Gga3, Zfp784, Smg1, Sipa1, Birc5, Rfwd3, Adam9, Ddx3y, Scn8a, Lhx6, 1810062G17Rik, Cds2, Ugt2b34, Myo18a, Kdm5d, Msc, Pter, Parm1,
Zmat4, Osbp, Cnga3, Gjc1, Mob1b, Tbcb, Kctd2, Dctd, Gps1, Ccdc81, Nutf2, Ndufa13, Kif3b, Map3k12, Rab33b, Crybg2, Asrgl1, Snd1, Abl2, Wdr38, Tmppe, Slc37a2, AW554918, Acsf2, Eif2s2,
Gstt4, Specc1l, Aldh1a2, Por, Lrrfip1, Med14, Gigyf2, Fes, Slc9a9, Umps, Cxcl1, Vwa5b2, Crtac1, Fundc1, Clcn6, Pms2, Mindy3, Usp31, Slc16a14, Bmal1, Zbtb35, H3c2, Hdac11, Nubp1, Xkr4,
Fbxl19, Exog, Vps37c, Nkiras1, Marchf6, Rab42, Lpo, Zfp609, Saysd1, Cep95, Asb1, Igdcc3, Cdk2ap2, Unc13c, Iscu, Wscd2, Nell1, Kcng4, Larp1, Max, Kif2a, Rcn2, Clip4, 4930595D18Rik, Slc7a6os,
Dusp10, Lrrn1, Cep131, Pnoc, Cntn2, Usp15, Acads, Lypd1, Trip6, Nrdc, Inhba, Ttc7, Gpr107, Galk1, Hoxa7, Nudt16, Lrrc30, Hoxa5, Mtnd6, Tom1l2, Kctd14, Wfdc3, 2310002L09Rik, H2-M3, 4933427D14Rik,
Resf1, Clpx, Tmem116, Atp5f1e, Srgap3, Col23a1, Veph1, Rchy1, Ppp1r3e, Sdc4, Nktr, Cdk15, Klhl38, Trim68, Coprs, Uck1, Hpcal4, Trhde, Tada1, Csnk1g3, Mnat1, Knop1, Marveld1, Rpl23, Fosl1,
Otos, Pepf, Ccdc191, Tubgcp6, Sack1h, Tmem143, Ctbp1, Ldha, Efr3b, Rcc1l, Yipf1, Myh1, Jak3, Cdkn2b, Pak2, Ccdc124, Pdlim5, Marchf1, Cluh, Jpt2, Ndufa5, 1500011B03Rik, Carmil3, Iqcb1, Camta2,
Morn2, Ankrd28, Klhl22, Myom1, Smoc2, Smox, Ep300, Tti1, Skor1, Prdm8, Tfeb, Arb2a, Stard10, Map1s, Omp, Ppip5k2, Upk2, Spef1, Prxl2a, Ovca2, Snupn, Rpl22l1, Kif18b, Tspyl2, Dnajc21,
Sntg1, Bmp8a, Kif23, Cr2, Adipor2, Scand1, 4930544L04Rik, Unc119b, Homer2, Hyal1, Ntn3, Slmap, Pm20d2, Pim2, Hpgd, Mzt2, Smcr8, Tulp3, Tm2d1, Ostm1, Lcn2, Ttc7b, Slx4ip, Rnf220, Fam8a1,
Nhlrc4, Unc5a, Wrap53, 4921508M14Rik, Tm9sf2, Cpeb1, Asf1b, Paxx, Pfdn2, Erlin1, Rhobtb1, Irf8, Acad9, Bgn, Cldn10, Chdh, Rhbdl2, Inpp5a, Pik3c2g, Actg1, Dcbld1, Bend6, Dusp22, Akap8, Ptbp2,
Emg1, Cit, Gpc4, Sorbs2, Ikbkg, Klhl28, Tubgcp3, Noazfp, Adamtsl5, Pex26, B4gat1, Fblim1, Diablo, Mocs1, Cfap97d1, Anxa11, Tie1, Rbm19, Chit1, Ash1l, Cfap300, Srgap1, D430041D05Rik, Gm14137, Plpp5,
Snx17, Mettl5, Epha1, Lims1, Clcnka, Tubg2, Gpr141, Gm7008, Noa1, Reep5, Cntnap5c, Prpf3, Pex5l, Klf3, Zfp710, Ift80, Ccne2, Gm1123, Zfp169, Rgmb, Pkp1, Neurod1, Zscan2, Tmem53, Rep15,
Zfp704, Pla2g12b, Ldaf1, Faap100, Sdhb, Fbxl18, Nipal3, Tpd52l2, Zfp202, Ccr1l1, Cpa6, Arhgap19, Zdhhc2, Spring1, Gusb, Ap1s3, Eloc, Setbp1, Mapk6, Tspan3, Maged2, Sec31a, Dpp7, Dhx38, Lypd2,
Hsf1, Prdm1, Prrt2, Nrbp2, Actc1, Dram1, Harbi1, Pcdha9, Chrm4, Sestd1, Ube2z, Ramacl, 4930524J08Rik, Dmrta1, Nubp2, Cul4b, Slc35d1, Mrpl36, Pdha1, Krit1, Thyn1, Fate1, Swi5, Gprc5a, Gnat2,
Trhr2, Ppp2r5a, Arhgef3, Adss1, F2, Actr2, Mlf2, Zscan21, Il1r1, Eif3b, Prickle2, Dlat, Mgst3, Cul5, Nrn1l, Cct6b, Tmx3, Hk1, Msmo1, Vipr1, Cep19, Lrig1, Mrps31, Ptprr, Msto1,
Nsg1, Mrps10, Fars2, Cyp2j13, Nabp1, Plcd3, Gid4, Rbpms, Ift43, Nsmce2, Nlrp14, Tmem154, Nectin1, Wnt11, Mmgt1, Clpp, Yif1b, Zdhhc25, Nxph3, Acy1, Meox1, Ncald, Rnmt, Rars2, Mrpl9,
Nelfb, Map4k5, Astn1, Btc, Dipk1b, Mtss1, Hbegf, Stard5, Fgd2, Pds5a, Rps6ka3, Bptf, Zfp740, Cbs, Slc4a11, Med8, Reep3, Niban1, Fam204a, Reck, Tmprss3, Dok7, Or8s2, Tsc22d2, Mageb3,
Rnf122, Tom1l1, Cnn3, Etnk2, Rps10, Nicn1, Nup155, Tuba1a, Cntnap5b, Rras, Ppic, Txndc5, Ncapg, Ppp2ca, Klc2, Gm20390, Hibch, Bcl7b, Fam169b, Nup42, Ulk1, Mta2, Fam199x, Cox7c, Iqce,
Sfn, Suco, Aimp2, Fbxw10, Dst, Marcks, Slc29a2, Etnk1, Psmc3, Elp2, Fbxo42, Ssh1, Gnl2, St3gal6, Zfp827, Wwc1, Celf5, Trnp1, Copz1, Eif5a, Pcdhac2, Acta1, Zfp358, Rph3al, Pdk3,
Dlx1, Oxct1, Alpk1, Mettl1, Aff2, Pinlyp, Fam124b, Lmo1, Pls3, Otx1, Ubash3b, Il20, Tcl1, Arglu1, Snx30, Rassf4, Maml2, Hs3st3b1, Ppp1cb, Cdkl1, Pfn1, Slit2, Ptpn13, Grm1, Mapkapk3,
Fnbp1l, Rad23a, Chmp2a, Mapre3, Nsmce1, Ctdsp2, Ppp1r3b, Asap3, Nup88, Tnfaip8l1, Gpc1, Mtcl1, Prex1, Gm28036, Socs5, Bche, Lnx2, Emp3, Ca9, Dhrs7c, Serpina3f, Zc3h14, Kcnj11, Prr36, Itgb6,
Srm, Fam98c, Zcchc24, Cpb1, Agbl5, Slc26a6, Spata33, Ncaph2, Wfdc21, Ptgir, Cda, Mob3a, Pabir1, Hint2, Fhl3, Crlf3, Cyb5b, Rpn1, Glrx2, Map7, Rab40b, Cops8, Srr, Armc12, Phf10,
Tmem234, Akap8l, Atp5mc2, Arel1, Chrnb1, Eef1e1, Tcaf2, Ankrd42, Tmcc1, Surf1, Tomt, Smim45, Mat2a, Mvk, Nup107, Exoc1, Cldn11, Hikeshi, H2ac12, Lrp11, Tbx18, Acsbg3, 1700001O22Rik, Irx1, Glb1l,
Wdr91, Zfp383, Klf16, Paip2b, Txndc17, Sh2b3, Dlx2, Mettl28, Armc10, Ifitm10, Dgcr8, Abraxas2, Pxmp4, Siglec15, Creb1, Prps2, Adamts1, Ap5b1, Cyb561a3, Clcn5, Apool, Cntln, Gdf3, Zfp605, Rpl18,
Tecpr1, Tnfaip8l3, Ptpn11, Marveld2, Inppl1, Aif1, Smad7, Scp2, Hgfac, Gcat, Acbd4, Ascl2, Uqcrc1, Trim71, Cfap299, Ncam2, Pex13, Tmem218, Lgalsl, Hspa13, Gm10300, Selenoh, Milr1, Wdr26, Glipr1,
Prkag2, Cdh18, Flna, Pate1, Ifne, Sccpdh, Tigd5, Aldoa, Cntnap2, Lztr1, Rasgrp4, Sdk2, Rfk, Kcnt1, Gas7, Fiz1, Kcnu1, Adamtsl3, Ctu1, Gtpbp4, Gm8369, Ube3b, Ect2l, Colq, Pdlim3,
B4galt7, Ogdhl, Scnn1a, Tmem64, Tipin, Cdk9, Arhgef1, Cdh2, Plxna4, Dmac2, Ccn2, Fut9, Fbxl15, Ptcd2, Arhgap18, Tspoap1, Stxbp4, Ubtd1, Rreb1, Snrpd2, Ube2l3, Acvr1b, Rasa4, Poldip3, Uqcrb,
Ripk4, Stc2, Mab21l1, Akr7a5, Hscb, Rpl28, Ppox, Tmed4, Morn1, Fmn1, Wnt8a, Mmp10, Nkd2, Bsn, Trgj3, B9d1, Cox5b-ps, Taf3, Ddx17, Lrr1, Marchf4, Mrap2, Mtmr2, Etnppl, Mrpl13,
Thada, Pik3c2a, Suclg1, Cystm1, Gm3336, Pdik1l, Pax9, Ccnb1, Dalrd3, Bcap31, Klhl31, Nod1, Prmt9, Lsm12, Jup, Tomm70a, Ppp1r1c, Nr1d1, Snapc3, Phf5a, Adm, Csgalnact1, Plppr3, Ntn1, Pax2,
Fbxo21, Tspan18, Pkib, Nde1, Slc5a12, Trim3, E130114P18Rik, Nans, Tm6sf1, Ints4, Rab37, Cep120, Col6a1, Kmt2a, Tmem123, Gpbp1l1, Arhgef2, Hps6, Mtmr12, Igsf9b, Gbp5, Khdrbs2, Tmc4, Cltc, Pawr,
Nup210, Asf1a, Rnf135, H2ac23, Zfp958, Slc16a3, Cdc20b, Scamp4, Usp30, Mrln, Ccn4, Smc1b, Tha1, Otoa, Ube2q2, Slc35f6, Gpr84, Gnptab, Zdhhc1, Zfp239, Slc41a1, Gabpb2, Myom2, Pias2, Tab1,
Cfap52, S100a16, Plppr1, Srcin1, Ddb1, Anapc15-ps, Chmp7, Fbp2, Mast2, Derl3, Ankrd13b, Srd5a1, Cyb5d2, Galntl5, Dnajc27, Trim56, Tyw5, Ifi208, Mvp, Acadsb, Nploc4, Plat, Isoc2a, Cdc123, Nme4,
Usp5, Il17rc, Lsm2, Rif1, Lrrc10b, Prss38, Odad4, Dnajc30, Or1j19, Ywhah, C1ql2, Yes1, Ccnyl1, Fgg, Camk2b, Dlgap5, Faap20, Gpd1l, Iqgap2, Gpr6, Usp10, Gm28043, Zmynd10, Pdcd4, Catspere2,
Ace2, Rps3a1, Gatad2b, Thumpd3, Dpep1, Tmed10, Trim6, Endod1, Klhl40, Abtb3, Pafah1b1, Gpm6b, Stag1, Mrpl19, Gli1, Ppm1m, Pomgnt1, Sorcs2, Ggt5, Dazap1, Wbp1l, Prrg4, Atp5pb, Mtnd5, Npnt,
Zswim9, Btla, Zfp57, Abcb6, Calm3, Scamp5, Mknk1, Pcgf5, Asxl3, Ovol3, Sgce, Man2a1, Prss28, Elmod1, Pdia2, Or2l13b, Entrep1, Prob1, Ilf2, Tut4, Tmie, Fgl2, Vps4a, Lrrc8c, Fads3,
Zfp558, Nfxl1, Ing4, Naa50, Pop4, Gpr63, Ccdc167, Pgs1, Cul1, Grn, Frmd4b, Sdcbp, Rps19, Nip7, Atosb, Rpf2, Tnfrsf9, Rbfox3, Fam149b, Gpx4, Nlrp6, Mrpl12, Rnf114, Elovl1, Rnaset2b,
Sqstm1, Ccdc162, Spta1, Foxq1, Tbx15, Tshr, Ehd2, Frmd5, Ttyh3, Plpp1, Kif3c, Epha2, Ccdc74a, Wdr43, Zfp24, Tmed3, Syk, Il6st, Stx5a, Trav13-2, Lrpap1, Pfn2, Rgs14, Mri1, Pdcl,
Derl2, Ak6, Alpk3, Cacnb1, Mafk, Elk3, Hhat, Nvl, Pomt1, Tbccd1, Pramel16, Pex1, F2rl2, 1700028J19Rik, BC024978, Pink1, Nxt1, Ptgr2, Noxo1, Trpv2, P4ha2, Coa8, Gm12728, Olfml3, Idh1,
Hexb, Ints14, Rc3h1, Ralbp1, Larp7, Sh3bgrl, Ssna1, Secisbp2l, Kif22, Ptpn2, Zfp384, Rmdn1, Esco1, Pskh1, Cnot2, Krtap10-26, Gramd1a, Exoc2, Ankrd9, Gstt1, Rnf115, Ran, Pcnx2, Glrx5, Gip,
Cavin4, Las1l, Tns2, Smim8, Arid1a, Bap1, U2af2, Rtn3, Tmem266, Bbof1, Rbbp7, Rpl37, Npr1, Ryr2, Fbf1, Aldh3b3, Atp5me, Crtc3, Or6b2b, Nxf2, Riok2, Jmjd6, Rtkn, Pnma8b, Swap70,
Micos10, Jarid2, Arpc1a, Pak4, Kcnk2, Nrsn1, Msl2, Tbl2, Tmem161a, Cdon, Sppl2b, Cenpx, Dph3, Gtse1, Hdgfl2, Lrrc39, Mtmr3, Rsrc2, Unc13b, Ifitm2, Sav1, Gm19426, Rin1, Dusp11, Ncoa5,
Adgra1, Cenph, L2hgdh, Snrpf, Rmc1, Pip5k1c, Acadm, Spsb3, Ppm1k, Gdpd5, Tinagl1, Tgfbr3, Tigd2, Sh3rf3, Htr5a, Rpl15, Dnajc8, Cttnbp2nl, Afdn, Apbb2, Kif21a, Msantd2, Tiam2, Rps19bp1, Scfd1,
Cyp1a1, Pierce2, Gpn1, Creb3l2, Adarb1, Nyap1, Tspan7, Btbd2, Smpx, Lysmd2, Miga2, Or10p21, Sumf1, Dctn2, Zfp606, Slc19a1, Cyb5rl, Psma7, Cxxc1, Ano1, Cdk13, Krtap9-5, Epb41l3, Polr3f, Meiosin,
Jtb, Armh4, Dgkb, Cstf3, Parp8, Pdpk1, Krt25, Epb41l5, Mbnl2, Arhgef10, Slain2, Rdh16, Arnt, Ppm1l, Tpst1, Cmklr1, Atf6, Cfap57, Plaur, Inf2, Timm23, Puf60, Dph2, Slc17a8, Ncaph,
Mast4, Exosc4, Copz2, Mtg2, Trdmt1, Yjefn3, Zic5, Cep85, Ccnc, Stat6, Madcam1, Rnf6, Pdf, Klf13, Tprkb, Nfu1, F7, Ubl4a, Sp9, Cers4, Ablim3, Pard6a, Tcim, Otud1, Vwa8,
Pyurf, Pcbp4, Crlf1, Lancl1, Lrrtm1, Vwa3b, Trappc11, Top2b, Actl6b, Cfap263, Metap2, 4933424G06Rik, Rfc2, Cav1, Spcs2, Mrps33, Dnal4, Xrcc5, Capn2, Cenpp, Ptprz1, Tmod1, Qsox2, Rnf34, Ciapin1,
Camta1, Nrtn, Cenpw, Cct3, Plcb3, Ahsa2, Kcnq4, Serbp1, Ctsb, Cyp2d22, Slc23a2, Fnta, Kcns2, Tmem132d, Mapkbp1, Grid2ip, 1700025C18Rik, Lsm6, Pigyl, Mrps34, P2rx6, Eci1, Ccdc117, Snrnp48, Pgk1,
Actl6a, Mrpl50, Eef1b2, Trim41, Ryk, Tnfrsf12a, Marchf9, Zbtb25, C1galt1, Usp48, Pced1a, Pkm, Hs3st5, Dyrk1a, Becn1, Polr2i, Fhl2, Pnisr, Zcrb1, Dynlt1, Zfp74, Hmox1, Zdhhc12, Yipf5, Ikbkb,
Usp12, Cldnd1, Slc1a2, Sema3d, Fth1, Ccpg1, Kcnab3, Cstdc2, Stk38l, Zscan22, R3hdm4, Galnt11, Sh3glb2, Mcm2, Hnrnph3, Catsperg1, Cd82, Ythdf1, Ankrd54, Tnfsf9, Mrps27, Slc38a7, Kif2c, Cnmd, Slc68a2,
Gzme, Fam117a, Fam181b, Bcs1l, Dop1a, Fbl, Cul2, Osgepl1, 6330409D20Rik, Krt31, Qrsl1, Sdr39u1, Cyp2c23, Tyw3, Golph3, Mdm4, Nexn, Rasgrf1, Cmc1, Scaf11, Ell2, Smad4, Slc1a6, Acss1, Fxyd1,
Pagr1b, Niban2, Pde4dip, Prpf4, Trim65, Arap1, Ripor3, Rnaseh2c, Exoc4, Get1, Padi4, Zfp182, Dync2h1, Slc72a1, Dcaf1, Cdc37, Il6ra, Slc7a10, Mrps12, Gm37240, Phtf1, Lzic, Wwtr1, Map9, Mmgt2,
Rpap1, Trp53bp1, Tnfrsf13c, Tiam1, Ccdc134, Ngb, Rap2c, Zswim3, Rbmxl2, Dipk1c, Pdcl2, Wars2, Atmin, Gemin6, Taf8, Spmip7, Men1, Wrn, Thap4, Tpr, Fut10, Atr, Pyy, Hrk, Dyrk2,
Ngef, Nceh1, Bmp8b, Iars1, Cfap251, St3gal2, Pde4a, Tbr1, Gucd1, Pnma8a, Nat9, Rad17, Lamc3, Gtf3c6, Hnrnpa1, B3galnt2, Suv39h2, Gar1, Tacc3, Arfgef1, Dusp2, Nptx2, Csrp1, Ctxn1, Nfatc2
